Curated Gene Ontology annotations of one organism
Evidence codes: EXP inferred from experiment; IDA direct assay; IMP mutant phenotype; ISS sequence or structural similarity

antigenic variation (biological process, GO:0020033)
- Q2V8W4 (Capsid protein VP1): involved in, IDA PMID:17804495

symbiont-mediated perturbation of host defense response (biological process, GO:0052031)
- Q2V8W4: involved in, IMP PMID:17804495

extracellular region (cellular component, GO:0005576)
- ORF1 (Genome polyprotein): located in, EXP PMID:31329638; located in, EXP PMID:31130511

host cell cytoplasm (cellular component, GO:0030430)
- ORF2 (Capsid protein VP1): located in, ISS

host cell endoplasmic reticulum membrane (cellular component, GO:0044167)
- ORF1: located in, EXP PMID:19587041; located in, EXP PMID:20674956; located in, ISS

host cell endosome membrane (cellular component, GO:0044175)
- ORF1: located in, EXP PMID:20674956

host cell mitochondrion (cellular component, GO:0033650)
- P0DTN9 (Virulence factor 1): located in, EXP PMID:22174679
- ORF1: located in, EXP PMID:20674956

5'-3' RNA polymerase activity (molecular function, GO:0034062)
- ORF1: enables, EXP PMID:22446684; enables, EXP PMID:22341781; enables, EXP PMID:24657439

ribonucleoside triphosphate phosphatase activity (molecular function, GO:0017111)
- ORF1: enables, EXP PMID:30265237

Organism: Murine norovirus 1
